# negative regulation of membrane permeability

Organism: Mus musculus
Source: Gene Ontology annotations
Aspect: biological process
Evidence codes: IEA electronic annotation; ISO sequence orthology; ISS sequence or structural similarity

Any process that stops, prevents or reduces the frequency, rate or extent of the passage or uptake of molecules by a membrane.

Genes annotated directly (3):
- Heg1 (heart development protein with EGF-like domains 1): involved in, ISS; ISO
- Rasip1 (Ras interacting protein 1): involved in, IEA; ISO
- Cldnd1 (claudin domain containing 1): involved in, ISS; IEA; ISO

Further genes annotated to more specific terms (19):
Acaa2 Bak1 Bcl2l1 Bcl2l2 Bnip3 Bok Ckmt1 Dynlt1b Fzd9 Gclc Hk2 Hspa1a Ier3 Mpv17l Nol3 Slc25a4 Slc25a5 Slc35f6 Tmem14a

Identifier: GO:1905709
Parent terms: is a regulation of membrane permeability
Child terms with annotated genes: negative regulation of mitochondrial membrane permeability (19)
